Disease: congenital muscular dystrophy-dystroglycanopathy type A12
Species: Rattus norvegicus
Database: Rat Genome Database disease ontology annotations
Description: A congenital muscular dystrophy-dystroglycanopathy type A that has material basis in homozygous or compound heterozygous mutation in POMK on 8p11.21.
Identifier: DOID:0111235
Synonyms: congenital muscular dystrophy-dystroglycanopathy with brain and eye anomalies type A12; MDDGA12; muscular dystrophy-dystroglycanopathy (congenital with brain and eye anomalies), type A, 12; Walker-Warburg syndrome or muscle-eye-brain disease, POMK-related
Parent terms: is a congenital muscular dystrophy-dystroglycanopathy type A
Evidence codes: ISO sequence orthology

Genes annotated directly (2):
- Cacnb1 (calcium voltage-gated channel auxiliary subunit beta 1): ISO from ClinVar PMID:25741868
- Pomk (protein-O-mannose kinase): ISO from OMIM; ISO from ClinVar PMID:23519211
